FGFR3b ligand binding and activation
Homo sapiens, Harmonizome dataset Reactome Pathways 2014

Link: http://www.reactome.org/PathwayBrowser/#/R-HSA-190371
Set type: pathway

Genes (7):
- FGF1 (fibroblast growth factor 1)
- FGF17 (fibroblast growth factor 17)
- FGF18 (fibroblast growth factor 18)
- FGF20 (fibroblast growth factor 20)
- FGF8 (fibroblast growth factor 8)
- FGF9 (fibroblast growth factor 9)
- FGFR3 (fibroblast growth factor receptor 3)
